Organism: Mus musculus
Source: miEAA, GO Annotations indirect mature

microRNAs (10):
mmu-miR-3082-5p, mmu-miR-3102-3p, mmu-miR-694, mmu-miR-301b-3p, mmu-miR-146b-5p, mmu-miR-297a-5p, mmu-miR-466o-3p, mmu-miR-466m-3p, mmu-miR-146a-5p, mmu-miR-136-5p

microRNA set: organic cation transmembrane transporter activity (GO:0015101)
